Compound: ROLOFYLLINE
Species: Homo sapiens
Database: DGIdb

Targets (4):
- ADORA3 (adenosine A3 receptor): inhibitor; GuideToPharmacology
- ADORA2A (adenosine A2a receptor): inhibitor; GuideToPharmacology
- ADORA2B (adenosine A2b receptor): inhibitor; GuideToPharmacology
- ADORA1 (adenosine A1 receptor): inhibitor; ChEMBL, GuideToPharmacology, TTD, TdgClinicalTrial
